Gene list: EZH2
Organism: Homo sapiens
Source: Harmonizome dataset ENCODE Transcription Factor Targets (part 2 of 4)
Set type: transcription factor
Association: target gene-transcription factor associations by binding of transcription factor near transcription start site of gene
Measurement: transcription factor DNA-binding by ChIP-seq
enhancer of zeste 2 polycomb repressive complex 2 subunit. This gene encodes a member of the Polycomb-group (PcG) family. PcG family members form multimeric protein complexes, which are involved in maintaining the transcriptional repressive state of genes over successive cell generations. This protein associates with the embryonic ectoderm development protein, the VAV1 oncoprotein, and the X-linked nuclear protein. This protein may play a role in the hematopoietic and central nervous systems. Multiple alternatively splcied transcript variants encoding distinct isoforms have been identified for this gene. [provided by RefSeq, Feb 2011] (NCBI Entrez Gene Database, 2146)
Link: http://www.ncbi.nlm.nih.gov/gene/2146

Genes, continued:
CGB2, CGB5, CGB7, CGB8, CGGBP1, CGN, CGNL1, CGREF1, CGRRF1, CH25H, CHAC1, CHAC2, CHAD, CHADL, CHAF1A, CHAF1B, CHAMP1, CHAT, CHCHD1, CHCHD10, CHCHD2, CHCHD3, CHCHD4, CHCHD5, CHCHD6,
CHCHD7, CHCT1, CHD1, CHD1L, CHD2, CHD3, CHD4, CHD5, CHD6, CHD7, CHD8, CHD9, CHDH, CHEK1, CHEK2, CHEK2P2, CHERP, CHFR, CHGA, CHGB, CHI3L1, CHI3L2, CHIC1, CHIC2, CHIT1,
CHKA, CHKB, CHKB-CPT1B, CHL1, CHLSN, CHM, CHML, CHMP1A, CHMP1B, CHMP2A, CHMP2B, CHMP3, CHMP4A, CHMP4B, CHMP4C, CHMP5, CHMP6, CHMP7, CHN1, CHN2, CHODL, CHORDC1, CHP1, CHP2, CHPF,
CHPF2, CHPT1, CHRAC1, CHRD, CHRDL1, CHRDL2, CHRM1, CHRM2, CHRM4, CHRM5, CHRNA1, CHRNA2, CHRNA3, CHRNA4, CHRNA5, CHRNA6, CHRNA7, CHRNA9, CHRNB1, CHRNB2, CHRNB3, CHRNB4, CHRND, CHRNE, CHRNG,
CHST1, CHST10, CHST11, CHST12, CHST13, CHST14, CHST15, CHST2, CHST3, CHST4, CHST5, CHST6, CHST7, CHST8, CHST9, CHSY1, CHSY3, CHTF18, CHTF8, CHTOP, CHUK, CHURC1, CHURC1-FNTB, CIAO1, CIAO2A,
CIAO2B, CIAPIN1, CIART, CIB1, CIB2, CIB3, CIB4, CIBAR1, CIBAR1-DT, CIBAR1P2, CIBAR2, CIC, CIDEA, CIDEB, CIDEC, CIDECP1, CIITA, CILK1, CILP, CILP2, CIMAP2, CIMIP1, CIMIP2A, CIMIP2B, CIMIP2C,
CIMIP5, CIMIP6, CINP, CIP2A, CIPC, CIRBP, CIRBP-AS1, CIROZ, CIRSR, CISD1, CISD2, CISD3, CISH, CIT, CITED1, CITED2, CITED4, CIZ1, CKAP2, CKAP2L, CKAP4, CKAP5, CKB, CKLF, CKLF-CMTM1,
CKM, CKMT2, CKS1B, CKS2, CLASP1, CLASP2, CLASRP, CLBA1, CLC, CLCA2, CLCA4, CLCC1, CLCF1, CLCN1, CLCN2, CLCN3, CLCN4, CLCN5, CLCN6, CLCN7, CLCNKA, CLCNKB, CLDN1, CLDN10, CLDN11,
CLDN12, CLDN14, CLDN16, CLDN17, CLDN18, CLDN19, CLDN2, CLDN20, CLDN22, CLDN23, CLDN24, CLDN25, CLDN3, CLDN4, CLDN5, CLDN6, CLDN7, CLDN8, CLDN9, CLDND1, CLDND2, CLEC10A, CLEC11A, CLEC12A, CLEC12B,
CLEC14A, CLEC16A, CLEC17A, CLEC1A, CLEC1B, CLEC2A, CLEC2B, CLEC2D, CLEC2L, CLEC3A, CLEC3B, CLEC4A, CLEC4D, CLEC4E, CLEC4F, CLEC4G, CLEC4GP1, CLEC5A, CLEC6A, CLEC7A, CLEC9A, CLECL1, CLGN, CLHC1, CLIC2,
CLIC3, CLIC4, CLIC5, CLIC6, CLINT1, CLIP1, CLIP2, CLIP3, CLIP4, CLK1, CLK2, CLK3, CLK4, CLLU1, CLLU1-AS1, CLMB, CLMN, CLMP, CLN3, CLN5, CLN6, CLN8, CLNK, CLNS1A, CLOCK,
CLP1, CLPB, CLPP, CLPS, CLPSL1, CLPSL2, CLPTM1, CLPTM1L, CLPX, CLRN1, CLRN1-AS1, CLRN2, CLRN3, CLSPN, CLSTN1, CLSTN2, CLSTN3, CLTA, CLTB, CLTC, CLTCL1, CLU, CLUH, CLUHP3, CLUL1,
CLVS1, CLVS2, CLXN, CLYBL, CMA1, CMAHP, CMAS, CMBL, CMC1, CMC2, CMC4, CMIP, CMKLR1, CMKLR2, CMPK1, CMPK2, CMSS1, CMTM1, CMTM2, CMTM3, CMTM4, CMTM5, CMTM6, CMTM7, CMTM8,
CMTR1, CMTR2, CMYA5, CNBD2, CNBP, CNDP1, CNDP2, CNEP1R1, CNFN, CNGA1, CNGA2, CNGA3, CNGA4, CNGB1, CNGB3, CNIH1, CNIH2, CNIH3, CNIH4, CNKSR1, CNKSR2, CNKSR3, CNMD, CNN1, CNN2,
CNN3, CNNM1, CNNM2, CNNM3, CNNM4, CNOT1, CNOT10, CNOT11, CNOT2, CNOT3, CNOT4, CNOT6, CNOT6L, CNOT7, CNOT8, CNP, CNPPD1, CNPY1, CNPY2, CNPY3, CNPY4, CNR1, CNR2, CNRIP1, CNST,
CNTD1, CNTF, CNTFR, CNTLN, CNTN1, CNTN2, CNTN3, CNTN4, CNTN5, CNTN6, CNTNAP1, CNTNAP2, CNTNAP3B, CNTNAP4, CNTNAP5, CNTRL, CNTROB, COA1, COA3, COA4, COA5, COA6, COA7, COA8, COASY,
COBL, COBLL1, COCH, COG1, COG2, COG3, COG4, COG5, COG6, COG7, COG8, COIL, COL10A1, COL11A1, COL12A1, COL13A1, COL14A1, COL15A1, COL16A1, COL17A1, COL18A1, COL19A1, COL1A1, COL1A2, COL20A1,
COL21A1, COL22A1, COL23A1, COL24A1, COL25A1, COL26A1, COL27A1, COL28A1, COL2A1, COL3A1, COL4A1, COL4A2, COL4A3, COL4A4, COL4A5, COL4A6, COL5A1, COL5A2, COL5A3, COL6A1, COL6A2, COL6A3, COL6A4P1, COL6A4P2, COL6A5,
COL6A6, COL7A1, COL8A1, COL8A2, COL9A1, COL9A2, COL9A3, COLCA1, COLEC10, COLEC11, COLEC12, COLGALT1, COLGALT2, COLQ, COMMD1, COMMD10, COMMD2, COMMD3, COMMD3-BMI1, COMMD4, COMMD5, COMMD6, COMMD7, COMMD8, COMMD9,
COMP, COMT, COMTD1, COPA, COPB1, COPB2, COPE, COPG1, COPG2, COPRS, COPS2, COPS3, COPS4, COPS5, COPS6, COPS7A, COPS7B, COPS8, COPZ1, COPZ2, COQ10A, COQ10B, COQ2, COQ3, COQ4,
COQ5, COQ6, COQ7, COQ8A, COQ8B, COQ9, CORIN, CORO1A, CORO1B, CORO1C, CORO2A, CORO2B, CORO6, CORO7, CORO7-PAM16, CORT, COTL1, COX10, COX11, COX14, COX15, COX16, COX17, COX18, COX19,
COX20, COX4I1, COX4I2, COX5A, COX5B, COX6A1, COX6A2, COX6B1, COX6B2, COX6C, COX7A2, COX7A2L, COX7B, COX7C, COX8A, COX8C, COXFA4L3, CP, CPA1, CPA2, CPA3, CPA4, CPA5, CPA6, CPAMD8,
CPAP, CPB1, CPB2, CPD, CPE, CPEB1, CPEB2, CPEB3, CPEB4, CPED1, CPLANE1, CPLX1, CPLX2, CPLX3, CPLX4, CPM, CPN1, CPNE1, CPNE2, CPNE3, CPNE4, CPNE5, CPNE6, CPNE7, CPNE8,
CPNE9, CPO, CPOX, CPPED1, CPQ, CPS1, CPS1-IT1, CPSF1, CPSF2, CPSF3, CPSF4, CPSF4L, CPSF6, CPSF7, CPT1A, CPT1B, CPT1C, CPT2, CPVL, CPXM1, CPXM2, CPZ, CR1, CR1L, CR2,
CRABP1, CRABP2, CRACD, CRACDL, CRACR2A, CRACR2B, CRADD, CRAMP1, CRAT, CRB1, CRB2, CRB3, CRBN, CRCP, CRCT1, CREB1, CREB3, CREB3L1, CREB3L2, CREB3L3, CREB3L4, CREB5, CREBBP, CREBL2, CREBRF,
CREBZF, CREG1, CREG2, CRELD1, CRELD2, CREM, CRH, CRHBP, CRHR2, CRIM1, CRIP1, CRIP2, CRIP3, CRIPT, CRISP1, CRISP2, CRISP3, CRISPLD1, CRISPLD2, CRK, CRKL, CRLF1, CRLF2, CRLF3, CRLS1,
CRMA, CRMP1, CRNDE, CRNKL1, CRNN, CROCC, CROCCP2, CROT, CRPPA, CRTAC1, CRTAM, CRTAP, CRTC1, CRTC2, CRTC3, CRX, CRY1, CRY2, CRYAA, CRYAB, CRYBA2, CRYBA4, CRYBB1, CRYBB2, CRYBB2P1,
CRYBB3, CRYBG1, CRYBG2, CRYGA, CRYGB, CRYGC, CRYGD, CRYGN, CRYL1, CRYM, CRYZ, CRYZL1, CS, CSAD, CSDC2, CSDE1, CSE1L, CSF1, CSF1R, CSF2, CSF2RA, CSF2RB, CSF3, CSF3R, CSGALNACT1,
CSGALNACT2, CSHL1, CSK, CSKMT, CSMD1, CSMD2, CSMD3, CSN2, CSN3, CSNK1A1, CSNK1A1L, CSNK1A1P1, CSNK1D, CSNK1E, CSNK1G1, CSNK1G2, CSNK1G3, CSNK2A1, CSNK2A2, CSNK2A3, CSPG4, CSPG5, CSPP1, CSRNP1, CSRNP2,
CSRP1, CSRP2, CSRP3, CST11, CST13P, CST2, CST3, CST4, CST5, CST6, CST7, CST8, CST9, CST9L, CSTA, CSTB, CSTF1, CSTF2, CSTF2T, CSTF3, CSTL1, CSTPP1, CT47B1, CT62, CT83,
CTAG2, CTAGE10P, CTAGE11P, CTAGE7P, CTBP1, CTBP1-DT, CTBP2, CTBS, CTC1, CTCF, CTDNEP1, CTDP1, CTDSP1, CTDSP2, CTDSPL, CTDSPL2, CTF1, CTH, CTHRC1, CTIF, CTLA4, CTNNA1, CTNNA2, CTNNA3, CTNNAL1,
CTNNB1, CTNNBIP1, CTNNBL1, CTNND2, CTNS, CTPS1, CTPS2, CTR9, CTRB1, CTRB2, CTRC, CTRL, CTSA, CTSB, CTSC, CTSD, CTSE, CTSF, CTSG, CTSH, CTSK, CTSL, CTSL3P, CTSLP8, CTSO,
CTSV, CTSZ, CTTN, CTTNBP2, CTTNBP2NL, CTU1, CTU2, CTXN1, CTXN2, CTXN3, CUBN, CUEDC1, CUEDC2, CUL1, CUL2, CUL3, CUL4A, CUL4B, CUL5, CUL7, CUL9, CUTA, CUTC, CUX1, CUX2,
CUZD1, CWC15, CWC22, CWC25, CWC27, CWF19L1, CWF19L2, CWH43, CX3CL1, CX3CR1, CXADR, CXCL1, CXCL10, CXCL11, CXCL12, CXCL13, CXCL14, CXCL16, CXCL17, CXCL2, CXCL3, CXCL5, CXCL6, CXCL8, CXCL9,
CXCR1, CXCR2, CXCR2P1, CXCR3, CXCR4, CXCR5, CXCR6, CXorf38, CXorf58, CXorf65, CXXC1, CXXC1P1, CXXC4, CXXC5, CYB561, CYB561A3, CYB561D1, CYB561D2, CYB5A, CYB5B, CYB5D1, CYB5D2, CYB5R1, CYB5R2, CYB5R3,
CYB5R4, CYB5R5, CYBA, CYBB, CYBC1, CYBRD1, CYC1, CYCS, CYFIP1, CYFIP2, CYGB, CYLC1, CYLC2, CYLD, CYMP, CYP11A1, CYP17A1, CYP19A1, CYP1A1, CYP1A2, CYP1B1, CYP1B1-AS1, CYP20A1, CYP24A1, CYP26A1,
CYP26B1, CYP27A1, CYP27B1, CYP27C1, CYP2A13, CYP2A6, CYP2A7, CYP2B6, CYP2B7P, CYP2C19, CYP2E1, CYP2F1, CYP2G1P, CYP2J2, CYP2R1, CYP2S1, CYP2U1, CYP2W1, CYP39A1, CYP3A4, CYP3A43, CYP3A5, CYP3A7, CYP46A1, CYP4A11,
CYP4B1, CYP4F11, CYP4F12, CYP4F2, CYP4F22, CYP4F24P, CYP4F3, CYP4F8, CYP4V2, CYP4X1, CYP4Z1, CYP4Z2P, CYP51A1, CYP7A1, CYP7B1, CYP8B1, CYREN, CYRIA, CYRIB, CYS1, CYSLTR1, CYSLTR2, CYSRT1, CYSTM1, CYTH1,
CYTH2, CYTH3, CYTH4, CYTIP, CYTL1, CYYR1, CZIB, D21S2088E, D2HGDH, DAAM1, DAAM2, DAB1, DAB2, DAB2IP, DACH1, DACH2, DACT1, DACT2, DACT3, DAD1, DAG1, DAGLA, DAGLB, DALRD3, DANCR,
DAO, DAOA, DAOA-AS1, DAP, DAP3, DAPK1, DAPK2, DAPK3, DAPL1, DAPP1, DARS1, DARS2, DAW1, DAZAP1, DAZAP2, DBF4, DBF4B, DBH, DBI, DBIL5P, DBN1, DBNDD1, DBNDD2, DBNL, DBP,
DBR1, DBT, DBX1, DBX2, DCAF10, DCAF11, DCAF12, DCAF12L1, DCAF12L2, DCAF13, DCAF15, DCAF16, DCAF17, DCAF4, DCAF4L1, DCAF4L2, DCAF5, DCAF6, DCAF7, DCAF8, DCAF8L1, DCAKD, DCANP1, DCBLD1, DCBLD2,
DCC, DCD, DCDC1, DCDC2, DCDC2B, DCHS1, DCHS2, DCK, DCLK1, DCLK2, DCLK3, DCLRE1A, DCLRE1B, DCLRE1C, DCN, DCP1A, DCP1B, DCP2, DCPH1, DCPS, DCST1, DCST2, DCSTAMP, DCT, DCTD,
DCTN1, DCTN2, DCTN3, DCTN4, DCTN5, DCTN6, DCTPP1, DCUN1D1, DCUN1D2, DCUN1D3, DCUN1D4, DCUN1D5, DCX, DCXR, DDA1, DDAH1, DDAH2, DDB1, DDB2, DDC, DDHD1, DDHD2, DDI2, DDIAS, DDIT3,
DDIT4, DDIT4L, DDN, DDO, DDOST, DDR2, DDRGK1, DDX1, DDX10, DDX11, DDX17, DDX18, DDX19A, DDX19B, DDX20, DDX21, DDX23, DDX24, DDX25, DDX27, DDX28, DDX31, DDX39A, DDX39B, DDX3X,
DDX3Y, DDX41, DDX42, DDX46, DDX47, DDX49, DDX5, DDX50, DDX51, DDX52, DDX53, DDX54, DDX55, DDX56, DDX59, DDX6, DDX60, DDX60L, DEAF1, DECR1, DECR2, DEDD, DEDD2, DEF6, DEF8,
DEFA10P, DEFA4, DEFA5, DEFA6, DEFB1, DEFB110, DEFB112, DEFB113, DEFB114, DEFB116, DEFB118, DEFB119, DEFB121, DEFB122, DEFB123, DEFB124, DEFB125, DEFB126, DEFB127, DEFB128, DEFB129, DEFB132, DEFB133, DEFB134, DEFB135,
DEFB136, DEGS1, DEGS2, DEK, DELE1, DELEC1, DEMA1, DENND10, DENND10P1, DENND11, DENND1A, DENND1B, DENND1C, DENND2A, DENND2C, DENND2D, DENND3, DENND4A, DENND4B, DENND5A, DENND5B, DENND6A, DENND6B, DENR, DEPDC1,
DEPDC1B, DEPDC4, DEPDC5, DEPDC7, DEPP1, DEPTOR, DERA, DERL1, DERL2, DERL3, DES, DESI1, DESI2, DET1, DEUP1, DEXI, DFFA, DFFB, DGAT1, DGAT2, DGAT2L6, DGCR11, DGCR2, DGCR5, DGCR6,
DGCR6L, DGCR8, DGKA, DGKB, DGKD, DGKE, DGKG, DGKH, DGKI, DGKK, DGKQ, DGKZ, DGLUCY, DGUOK, DHCR24, DHCR7, DHDDS, DHDH, DHFR, DHFR2, DHH, DHODH, DHPS, DHRS1, DHRS11,
DHRS12, DHRS13, DHRS2, DHRS3, DHRS4, DHRS4-AS1, DHRS4L1, DHRS4L2, DHRS7, DHRS7B, DHRS7C, DHRS9, DHRSX, DHTKD1, DHX15, DHX29, DHX30, DHX32, DHX33, DHX34, DHX35, DHX36, DHX37, DHX38, DHX40,
DHX57, DHX58, DHX8, DHX9, DIABLO, DIAPH1, DIAPH2, DIAPH3, DICER1, DICER1-AS1, DIDO1, DIMT1, DIO1, DIO3, DIO3OS, DIP2A, DIP2B, DIP2C, DIPK1A, DIPK1B, DIPK1C, DIPK2A, DIPK2B, DIRAS1, DIRAS2,
DIRAS3, DIRC1, DIRC3, DIS3, DIS3L, DIS3L2, DISC1, DISC2, DISP1, DISP2, DIXDC1, DKC1, DKFZP434A062, DKFZP434J0226, DKFZp451B082, DKK1, DKK2, DKK3, DKK4, DKKL1, DLAT, DLC1, DLD, DLEC1, DLEU1,
DLEU2, DLEU2L, DLEU7, DLG1, DLG2, DLG3, DLG4, DLG5, DLGAP1, DLGAP3, DLGAP4, DLGAP5, DLK1, DLK2, DLL1, DLL3, DLL4, DLST, DLX1, DLX2, DLX3, DLX4, DLX5, DLX6, DLX6-AS1,
DMAC2, DMAC2L, DMAP1, DMBT1, DMBX1, DMC1, DMD, DMGDH, DMKN, DMP1, DMPK, DMRT1, DMRT2, DMRT3, DMRTA1, DMRTA2, DMRTC2, DMTF1, DMTN, DMWD, DMXL1, DMXL2, DNA2, DNAAF1, DNAAF11,
DNAAF19, DNAAF2, DNAAF3, DNAAF4, DNAAF4-CCPG1, DNAAF5, DNAAF8, DNAAF9, DNAH1, DNAH10, DNAH11, DNAH12, DNAH14, DNAH2, DNAH3, DNAH5, DNAH6, DNAH7, DNAH8, DNAH9, DNAI1, DNAI2, DNAI7, DNAJA1, DNAJA2,
DNAJA3, DNAJA4, DNAJB1, DNAJB11, DNAJB12, DNAJB14, DNAJB2, DNAJB3P, DNAJB4, DNAJB5, DNAJB6, DNAJB7, DNAJB8, DNAJB8-AS1, DNAJB9, DNAJC1, DNAJC10, DNAJC11, DNAJC13, DNAJC14, DNAJC15, DNAJC16, DNAJC17, DNAJC18, DNAJC19,
DNAJC2, DNAJC21, DNAJC22, DNAJC24, DNAJC25, DNAJC25-GNG10, DNAJC27, DNAJC27-AS1, DNAJC28, DNAJC3, DNAJC30, DNAJC4, DNAJC5, DNAJC5B, DNAJC5G, DNAJC6, DNAJC7, DNAJC8, DNAJC9, DNAJC9-AS1, DNAL1, DNAL4, DNALI1, DNASE1, DNASE1L1,
DNASE1L2, DNASE1L3, DNASE2, DND1, DNER, DNHD1, DNLZ, DNM1, DNM1L, DNM1P35, DNM1P46, DNM2, DNM3, DNM3OS, DNMBP, DNMBP-AS1, DNMT1, DNMT3A, DNMT3B, DNMT3L, DNPEP, DNPH1, DNTT, DNTTIP1, DNTTIP2,
DOC2A, DOC2B, DOC2GP, DOCK1, DOCK10, DOCK11, DOCK2, DOCK3, DOCK4, DOCK5, DOCK6, DOCK7, DOCK8, DOCK8-AS1, DOCK9, DOHH, DOK1, DOK2, DOK4, DOK5, DOK6, DOK7, DOLK, DOLPP1, DONSON,
DOP1A, DOP1B, DORIP1, DOT1L, DPAGT1, DPCD, DPEP1, DPEP2, DPEP3, DPF1, DPF2, DPF3, DPH1, DPH2, DPH3, DPH3P1, DPH5, DPH6, DPH7, DPM1, DPM2, DPM3, DPP10, DPP3, DPP4,
DPP6, DPP7, DPP8, DPP9, DPPA2, DPPA3, DPPA4, DPPA5, DPRX, DPT, DPY19L1, DPY19L2, DPY19L2P2, DPY19L2P3, DPY19L2P4, DPY19L3, DPY19L4, DPY30, DPYD, DPYS, DPYSL2, DPYSL3, DPYSL4, DPYSL5, DQX1,
DR1, DRAM1, DRAM2, DRAP1, DRAXIN, DRC1, DRC10, DRC11, DRC12, DRC2, DRC3, DRC4, DRC7, DRC8, DRC9, DRD1, DRD2, DRD3, DRD4, DRD5, DRG1, DRG2, DRGX, DRICH1, DROSHA,
DRP2, DSC1, DSC2, DSC3, DSCAM, DSCAM-AS1, DSCAML1, DSCC1, DSCR10, DSCR4, DSCR8, DSCR9, DSE, DSEL, DSG1, DSG2, DSG3, DSG4, DSN1, DSP, DSPP, DST, DSTN, DSTNP2, DSTYK,
DTD1, DTD2, DTHD1, DTL, DTNA, DTNB, DTNBP1, DTWD1, DTWD2, DTX1, DTX3, DTX3L, DTX4, DTYMK, DUOX1, DUOX2, DUOXA1, DUOXA2, DUS1L, DUS2, DUS3L, DUS4L, DUSP1, DUSP10, DUSP11,
DUSP12, DUSP13B, DUSP14, DUSP15, DUSP16, DUSP18, DUSP19, DUSP2, DUSP21, DUSP22, DUSP23, DUSP26, DUSP28, DUSP29, DUSP3, DUSP4, DUSP5, DUSP6, DUSP7, DUSP8, DUSP9, DUT, DVL1, DVL2, DVL3,
DXO, DYDC1, DYDC2, DYM, DYNAP, DYNC1H1, DYNC1I1, DYNC1I2, DYNC1LI1, DYNC1LI2, DYNC2H1, DYNC2LI1, DYNLL1, DYNLL2, DYNLRB1, DYNLRB2, DYNLT1, DYNLT3, DYRK1A, DYRK1B, DYRK2, DYRK3, DYRK4, DYSF, DYTN,
DZANK1, DZIP1, DZIP1L, DZIP3, E2F1, E2F2, E2F3, E2F4, E2F5, E2F6, E2F7, E2F8, E4F1, EAF1, EAF2, EAPP, EARS2, EBAG9, EBF1, EBF2, EBF3, EBF4, EBI3, EBLN1, EBLN2,
EBNA1BP2, EBP, EBPL, ECD, ECE1, ECE2, ECEL1, ECEL1P2, ECH1, ECHDC1, ECHDC2, ECHDC3, ECHS1, ECI1, ECI2, ECM2, ECPAS, ECRG4, ECSCR, ECSIT, ECT2, ECT2L, EDA, EDA2R, EDAR,
EDARADD, EDC3, EDC4, EDDM3A, EDDM3B, EDEM1, EDEM2, EDEM3, EDIL3, EDN1, EDN2, EDN3, EDNRA, EDRF1, EEA1, EED, EEF1A1, EEF1A2, EEF1AKMT2, EEF1AKMT3, EEF1B2, EEF1D, EEF1DP3, EEF1E1, EEF1E1-BLOC1S5,
EEF1G, EEF2, EEF2K, EEF2KMT, EEFSEC, EEIG1, EEIG2, EEPD1, EFCAB11, EFCAB12, EFCAB13, EFCAB14, EFCAB3, EFCAB5, EFCAB6, EFCAB7, EFCAB9, EFCC1, EFEMP1, EFEMP2, EFHB, EFHC1, EFHC2, EFHD1, EFHD2,
EFL1, EFNA1, EFNA2, EFNA3, EFNA4, EFNA5, EFNB1, EFNB2, EFNB3, EFR3A, EFR3B, EFS, EFTUD2, EGF, EGFEM1P, EGFL6, EGFL7, EGFLAM, EGFR, EGLN1, EGLN2, EGLN3, EGOT, EGR1, EGR2,
EGR3, EGR4, EHBP1, EHBP1L1, EHD1, EHD2, EHD3, EHD4, EHF, EHHADH, EHMT1, EI24, EID1, EID2, EID2B, EID3, EIF1, EIF1AD, EIF1AX, EIF1AY, EIF1B, EIF2A, EIF2AK1, EIF2AK2, EIF2AK3,
EIF2AK4, EIF2B1, EIF2B2, EIF2B3, EIF2B4, EIF2B5, EIF2D, EIF2S1, EIF2S2, EIF2S3, EIF3A, EIF3B, EIF3D, EIF3E, EIF3F, EIF3G, EIF3H, EIF3I, EIF3IP1, EIF3J, EIF3K, EIF3L, EIF3M, EIF4A1, EIF4A2,
EIF4A3, EIF4B, EIF4E, EIF4E1B, EIF4E2, EIF4E3, EIF4EBP1, EIF4EBP2, EIF4EBP3, EIF4ENIF1, EIF4G2, EIF4G3, EIF4H, EIF5, EIF5A, EIF5A2, EIF5AL1, EIF5B, EIF6, ELAC1, ELAC2, ELANE, ELAPOR1, ELAPOR2, ELAVL1,
ELAVL2, ELAVL3, ELAVL4, ELF1, ELF3, ELF4, ELF5, ELFN1, ELFN2, ELK1, ELK3, ELK4, ELL, ELL2, ELL3, ELMO1, ELMO2, ELMO3, ELMOD1, ELMOD2, ELMOD3, ELN, ELOF1, ELOVL1, ELOVL2,
ELOVL3, ELOVL4, ELOVL5, ELOVL6, ELOVL7, ELP1, ELP2, ELP3, ELP4, ELP5, ELP6, ELSPBP1, EMB, EMBP1, EMC1, EMC10, EMC2, EMC3, EMC4, EMC6, EMC7, EMC8, EMC9, EMCN, EMD,
EME1, EME2, EMG1, EMID1, EMILIN1, EMILIN2, EMILIN3, EML1, EML2, EML3, EML4, EML5, EML6, EMP1, EMP2, EMP3, EMSY, EMX1, EMX2, EMX2OS, EN1, ENAH, ENAM, ENC1, ENDOD1,
ENDOG, ENDOU, ENDOV, ENG, ENGASE, ENHO, ENKD1, ENKUR, ENO1, ENO1-AS1, ENO2, ENO3, ENO4, ENOPH1, ENOSF1, ENOX1, ENOX2, ENPEP, ENPP1, ENPP2, ENPP3, ENPP4, ENPP5, ENPP6, ENSA,
ENTHD1, ENTPD1, ENTPD2, ENTPD3, ENTPD3-AS1, ENTPD4, ENTPD5, ENTPD6, ENTPD7, ENTPD8, ENTREP1, ENTREP2, ENTREP3, ENY2, EOGT, EOLA1, EOLA2, EOMES, EP300, EP400, EP400P1, EPAS1, EPB41, EPB41L1, EPB41L2,
EPB41L3, EPB41L4A, EPB41L4A-AS1, EPB41L4B, EPB41L5, EPC1, EPC2, EPCAM, EPCIP, EPCIP-AS1, EPDR1, EPG5, EPGN, EPHA1, EPHA10, EPHA2, EPHA3, EPHA4, EPHA5, EPHA6, EPHA7, EPHA8, EPHB1, EPHB2, EPHB3,
EPHB4, EPHB6, EPHX1, EPHX2, EPHX3, EPHX4, EPM2A, EPM2AIP1, EPN1, EPN2, EPN3, EPO, EPOP, EPOR, EPPIN, EPPIN-WFDC6, EPPK1, EPRS1, EPS15, EPS15L1, EPS8, EPS8L1, EPS8L2, EPS8L3, EPSTI1,
EPX, EPYC, EQTN, ERAL1, ERAP1, ERAP2, ERAS, ERBB2, ERBB3, ERBB4, ERBIN, ERC1, ERC2, ERC2-IT1, ERCC1, ERCC2, ERCC3, ERCC4, ERCC5, ERCC6, ERCC6L, ERCC6L2, ERCC6L2-AS1, ERCC8, EREG,
ERF, ERG, ERG28, ERGIC1, ERGIC2, ERGIC3, ERH, ERI1, ERI2, ERI3, ERICH1, ERICH3, ERICH4, ERICH5, ERICH6, ERICH6B, ERLEC1, ERLIN1, ERLIN2, ERMAP, ERMARD, ERMN, ERMP1, ERN1, ERN2,
ERO1A, ERO1B, ERP29, ERP44, ERRFI1, ERV3-1, ERVFRD-1, ERVK13-1, ERVMER34-1, ESAM, ESCO1, ESCO2, ESD, ESF1, ESM1, ESPL1, ESPN, ESPNL, ESPNP, ESR1, ESR2, ESRG, ESRP1, ESRP2, ESRRA,
ESRRG, ESS2, ESX1, ESYT1, ESYT2, ESYT3, ETAA1, ETF1, ETFA, ETFB, ETFBKMT, ETFDH, ETFRF1, ETHE1, ETNK1, ETNK2, ETNPPL, ETS1, ETS2, ETV1, ETV2, ETV3, ETV4, ETV5, ETV6,
ETV7, EVA1A, EVA1B, EVA1C, EVC, EVC2, EVI2B, EVI5, EVI5L, EVL, EVPLL, EVX1, EWSAT1, EWSR1, EXD1, EXD2, EXD3, EXO1, EXO5, EXOC1, EXOC2, EXOC3, EXOC3-AS1, EXOC3L1, EXOC3L2,
EXOC4, EXOC5, EXOC6, EXOC6B, EXOC7, EXOC8, EXOG, EXOSC1, EXOSC10, EXOSC2, EXOSC3, EXOSC4, EXOSC5, EXOSC6, EXOSC7, EXOSC8, EXOSC9, EXPH5, EXT1, EXT2, EXTL1, EXTL2, EXTL3, EYA1, EYA2,
EYA3, EYA4, EZH1, EZH2, EZR, F10, F11, F11R, F12, F13A1, F13B, F2R, F2RL1, F2RL2, F2RL3, F3, F5, F7, F8, FA2H, FAAH, FAAH2, FAAP100, FAAP20, FAAP24,
FABP1, FABP12, FABP2, FABP3, FABP4, FABP5, FABP5P3, FABP6, FABP7, FABP9, FADD, FADS1, FADS2, FADS3, FADS6, FAF1, FAF2, FAH, FAHD1, FAHD2A, FAHD2B, FAIM, FAIM2, FAM107A, FAM107B,
FAM110A, FAM110B, FAM110C, FAM110D, FAM111A, FAM111B, FAM114A1, FAM114A2, FAM117A, FAM117B, FAM120A, FAM120A2P, FAM120AOS, FAM120B, FAM120C, FAM124A, FAM124B, FAM131A, FAM131B, FAM131C, FAM133A, FAM133B, FAM135A, FAM135B, FAM138D,
FAM13A, FAM13A-AS1, FAM13B, FAM13C, FAM149A, FAM149B1, FAM151A, FAM151B, FAM153CP, FAM156A, FAM161A, FAM161B, FAM162A, FAM162B, FAM163A, FAM163B, FAM167A, FAM167A-AS1, FAM167B, FAM168A, FAM168B, FAM169A, FAM169BP, FAM170A, FAM170B,
FAM171A1, FAM171A2, FAM171B, FAM174A, FAM174B, FAM174C, FAM177A1, FAM177B, FAM178B, FAM180A, FAM180B, FAM181A, FAM181A-AS1, FAM181B, FAM184A, FAM184B, FAM186A, FAM186B, FAM187B, FAM193B, FAM194C, FAM199X, FAM201A, FAM204A, FAM209A,
FAM209B, FAM20A, FAM20B, FAM20C, FAM215A, FAM216A, FAM216B, FAM217A, FAM217B, FAM218A, FAM219A, FAM219B, FAM220A, FAM221A, FAM221B, FAM222A, FAM222B, FAM225A, FAM225B, FAM227B, FAM228A, FAM229B, FAM234A, FAM234B, FAM238A,
FAM238C, FAM241A, FAM241B, FAM24A, FAM24B, FAM24B-CUZD1, FAM27C, FAM32A, FAM3A, FAM3B, FAM3C, FAM3D, FAM41C, FAM43A, FAM43B, FAM47E, FAM47E-STBD1, FAM50A, FAM50B, FAM53A, FAM53B, FAM53C, FAM66B, FAM76A, FAM76B,
FAM78A, FAM78B, FAM81A, FAM81B, FAM86HP, FAM89A, FAM89B, FAM8A1, FAM90A1, FAM91A1, FAM99A, FAM99B, FAM9C, FAN1, FANCA, FANCB, FANCC, FANCD2, FANCD2OS, FANCE, FANCF, FANCG, FANCI, FANCL, FANCM,
FANK1, FAP, FAR1, FARP1, FARP2, FARS2, FARSA, FARSB, FAS, FAS-AS1, FASLG, FASN, FASTK, FASTKD1, FASTKD2, FASTKD3, FASTKD5, FAT1, FAT2, FAT3, FAT4, FATE1, FAU, FAXC, FAXDC2,
FBF1, FBH1, FBL, FBLIM1, FBLL1, FBLN1, FBLN2, FBLN5, FBLN7, FBN1, FBN2, FBN3, FBP1, FBP2, FBRS, FBRSL1, FBXL12, FBXL13, FBXL14, FBXL15, FBXL16, FBXL17, FBXL18, FBXL19, FBXL19-AS1,
FBXL2, FBXL20, FBXL21P, FBXL22, FBXL3, FBXL4, FBXL5, FBXL6, FBXL7, FBXL8, FBXL9P, FBXO10, FBXO11, FBXO15, FBXO16, FBXO17, FBXO2, FBXO21, FBXO22, FBXO22-AS1, FBXO24, FBXO25, FBXO27, FBXO28, FBXO3, FBXO30,
FBXO31, FBXO32, FBXO33, FBXO34, FBXO36, FBXO38, FBXO39, FBXO4, FBXO40, FBXO41, FBXO42, FBXO43, FBXO44, FBXO45, FBXO46, FBXO47, FBXO48, FBXO5, FBXO6, FBXO7, FBXO8, FBXO9, FBXW11, FBXW12, FBXW2,
FBXW4, FBXW5, FBXW7, FBXW8, FBXW9, FCAMR, FCAR, FCER2, FCF1, FCGBP, FCGR1A, FCGR1CP, FCGR2A, FCGRT, FCHO1, FCHO2, FCHSD1, FCHSD2, FCMR, FCN1, FCN2, FCN3, FCRL2, FCRL3, FCRL4,
FCRL5, FCRL6, FCRLA, FCRLB, FCSK, FDFT1, FDPS, FDX1, FDX2, FDXACB1, FDXR, FECH, FEM1A, FEM1B, FEM1C, FEN1, FER, FER1L4, FER1L6, FER1L6-AS1, FERD3L, FERMT1, FERMT2, FERMT3, FERRY3,
FES, FETUB, FEV, FEZ1, FEZ2, FEZF1, FEZF2, FFAR1, FFAR2, FFAR3, FFAR4, FGA, FGB, FGD1, FGD2, FGD3, FGD6, FGF1, FGF10, FGF11, FGF12, FGF13, FGF14, FGF14-IT1, FGF16,
FGF17, FGF18, FGF19, FGF2, FGF20, FGF21, FGF22, FGF23, FGF3, FGF4, FGF5, FGF6, FGF7, FGF8, FGF9, FGFBP1, FGFBP2, FGFBP3, FGFR1, FGFR1OP2, FGFR2, FGFR3, FGFR4, FGFRL1, FGG,
FGGY, FGL1, FGL2, FGR, FH, FHAD1, FHDC1, FHIP1A, FHIP1B, FHIP2A, FHIP2B, FHIT, FHL1, FHL2, FHL3, FHL5, FHOD1, FHOD3, FIBCD1, FIBIN, FIBP, FICD, FIG4, FIGLA, FIGN,
FIGNL1, FIGNL2, FILIP1, FILIP1L, FIMP1, FIP1L1, FIRRM, FIS1, FITM1, FITM2, FIZ1, FJX1, FKBP10, FKBP11, FKBP14, FKBP15, FKBP1A, FKBP1A-SDCBP2, FKBP1B, FKBP2, FKBP3, FKBP4, FKBP5, FKBP7, FKBP8,
FKBP9, FKBPL, FKRP, FKTN, FLAD1, FLCN, FLG, FLG2, FLI1, FLII, FLJ12825, FLJ13224, FLJ16779, FLJ21408, FLJ22184, FLJ25758, FLJ30679, FLJ31662, FLJ33534, FLJ33581, FLJ36000, FLJ36777, FLJ37035, FLJ37201, FLJ40194,
FLJ41941, FLJ42102, FLJ42351, FLJ42393, FLJ43879, FLJ44511, FLJ44635, FLJ45079, FLJ45513, FLJ46066, FLNA, FLNB, FLNC, FLOT2, FLRT1, FLRT2, FLRT3, FLT1, FLT3, FLT3LG, FLT4, FLVCR1, FLVCR1-DT, FLVCR2, FLYWCH1,
FLYWCH2, FMC1, FMN1, FMN2, FMNL1, FMNL2, FMNL3, FMO1, FMO2, FMO3, FMO4, FMO5, FMO6P, FMOD, FMR1, FMR1NB, FN1, FN3K, FN3KRP, FNBP1, FNBP1L, FNBP4, FNDC1, FNDC11, FNDC3A,
FNDC3B, FNDC4, FNDC5, FNDC7, FNDC8, FNDC9, FNIP1, FNIP2, FNTA, FNTB, FOCAD, FOLH1, FOLH1B, FOLR1, FOLR2, FOLR3, FOS, FOSB, FOSL1, FOSL2, FOXA1, FOXA2, FOXA3, FOXB1, FOXB2,
FOXC1, FOXC2, FOXD1, FOXD2, FOXD3, FOXD4L1, FOXD4L3, FOXD4L5, FOXD4L6, FOXE1, FOXE3, FOXF1, FOXF2, FOXG1, FOXH1, FOXI1, FOXI2, FOXI3, FOXJ1, FOXJ2, FOXJ3, FOXK1, FOXK2, FOXL1, FOXL2,
FOXL2NB, FOXM1, FOXN1, FOXN2, FOXN3, FOXN4, FOXO1, FOXO3, FOXO4, FOXP1, FOXP2, FOXP3, FOXP4, FOXQ1, FOXR1, FOXR2, FOXRED1, FOXRED2, FOXS1, FPGS, FPGT, FPGT-TNNI3K, FPR1, FPR2, FPR3,
FRA10AC1, FRAS1, FRAT1, FRAT2, FREM1, FREM2, FREM3, FREY1, FRG1, FRG1BP, FRG2C, FRK, FRMD1, FRMD3, FRMD4A, FRMD4B, FRMD5, FRMD6, FRMD6-AS1, FRMD7, FRMD8, FRMD8P1, FRMPD1, FRMPD2, FRMPD4,
FRRS1, FRRS1L, FRS2, FRS3, FRY, FRYL, FRZB, FSAF1, FSBP, FSCB, FSCN1, FSCN2, FSCN3, FSD1, FSD1L, FSD2, FSHB, FSHR, FSIP1, FSIP2, FST, FSTL1, FSTL3, FSTL4, FSTL5,
FTCD, FTCDNL1, FTH1, FTHL17, FTL, FTMT, FTO, FTSJ1, FTSJ3, FTX, FUBP1, FUBP3, FUCA1, FUCA2, FUNDC1, FUNDC2, FUNDC2P2, FUOM, FURIN, FUS, FUT1, FUT2, FUT3, FUT4, FUT5,
FUT6, FUT7, FUT8, FUT9, FUZ, FXN, FXR1, FXR2, FXYD1, FXYD2, FXYD3, FXYD5, FXYD6, FXYD6-FXYD2, FXYD7, FYB2, FYCO1, FYN, FYTTD1, FZD1, FZD10, FZD2, FZD3, FZD4, FZD5,
FZD6, FZD7, FZD8, FZD9, FZR1, G0S2, G2E3, G3BP1, G3BP2, G6PC1, G6PC2, G6PC3, G6PD, GAA, GAB1, GAB2, GAB3, GAB4, GABARAP, GABARAPL1, GABARAPL2, GABARAPL3, GABBR2, GABPA, GABPB1,
GABPB1-IT1, GABPB2, GABRA1, GABRA2, GABRA3, GABRA4, GABRA5, GABRB1, GABRB2, GABRB3, GABRD, GABRE, GABRG1, GABRG2, GABRG3, GABRP, GABRQ, GABRR1, GABRR2, GABRR3, GAD1, GAD2, GADD45A, GADD45B, GADD45G
